ATF4 (activating transcription factor 4)
Homo sapiens, ChEA3 tissue library, heart

Content: genes co-expressed with the factor in samples of this tissue

Co-expressed genes (300):
SIRT7, BYSL, INTS15, TMEM81, TRMT61A, XBP1, B4GALT3, TRAF2, SLC39A1, KPTN, MROH6, REXO4, AKT1S1, FAM50A, TMEM150A, B3GAT3, TPD52L2, OSGIN1, ZMYND19, NADK, AUP1, RPS19BP1, TNIP2, BRMS1, NUDC,
C8orf76, JDP2, BOD1, DNAJB2, GPR137, STX5, NAT9, YIPF1, TPRA1, LIME1, NOP2, TWNK, TSSC4, FBXL6, CCNP, TESK1, GPX1, TFE3, MID1IP1, DHX34, PRELID1, PISD, PEF1, DPM2, CDR2L,
SURF2, SLC75A1, WRAP73, CCDC137, PSMD3, TMEM208, RELA, TMEM216, PFDN6, ZNF263, ARFIP2, SSU72, ZNF598, SMPD4, PHF1, RANGAP1, UBAC2, MED26, REXO1, YARS1, COASY, GRINA, TRAPPC14, AGTRAP, CEBPB,
MANBAL, CD320, CCM2, AGAP3, SPHK2, UBALD1, ZNF408, EGLN2, SIRT6, CTU2, KLF16, TATDN2, SCAMP2, ARMC12, PSMB5, DPH2, TRIAP1, ATP6V0B, HDAC7, EIF3I, YKT6, R3HDM4, SMPD2, SAP25, TADA3,
PRPF19, MTCH1, GIT1, RHOG, DRG2, NFKBIL1, CACYBP, TMEM250, YWHAH, PPP1CA, DDX49, TMEM115, CEBPG, WDR46, GSK3A, POLR1D, WDR5, B4GALT2, MAP2K2, BCAP31, JOSD1, SLC66A1, RPP21, MEPCE, PIP4P1,
MAPK7, NHP2, NFKB2, GAREM2, SARS1, DXO, LMAN2, FKBPL, GNB2, NAA10, BUD31, ARPC3, GMPPA, EIF4EBP1, BOP1, RP4-756H11.5, LSM10, PFDN2, PSMB4, FKBP8, RPL35, RCE1, LAGE3, ZFAND2B, ZGLP1,
CD2BP2, RP4-583P15.14, C11orf98, SYVN1, PHETA1, NCLN, ARHGDIA, RIC8A, MRPL43, SAXO4, ENTREP3, SRM, LRRC42, CHMP1A, CDC42EP1, DNAJA1, DDX27, TNFRSF12A, TRAPPC3, GPAT4, ATXN7L3, BAX, RP11-864I4.1, FTL, CDC37,
FDX2, GFUS, FO538757.1, UBE2Z, CENPT, CNPY3, BGLAP, WDR45B, SLC45A3, SDF4, SMG9, GAR1, LAMTOR1, MOGS, TRABD, NXT1, RPS12, GDI1, CLIC1, WDR83OS, PES1, NOP16, HDGF, ERGIC3, MRPL18,
TMEM214, RBCK1, QSOX2, AGPAT1, MARS1, SCAMP4, ACD, PRDX6, CPSF4, PPP4C, SLC3A2, MLLT1, SPATA2, NOC2L, TSPAN17, RRS1, DPAGT1, ZDHHC16, TAF6, ZNF783, TRAF7, PRR14, FTSJ1, GANAB, FAM32A,
CCDC78, ITPA, MYDGF, MIIP, SWI5, RPN2, PNO1, SUPT5H, RPUSD1, AAR2, POLDIP3, MBD1, SSR2, WHRN, PFDN5, CDK2AP2, UBTD1, ZBTB48, KLHL17, PSMD13, MBD3, YIF1B, GMPR2, VKORC1, FAM193B,
DCUN1D5, GPR108, TMEM184B, RFNG, PLOD3, DRAP1, SPATA2L, SZRD1, ARL16, MED10, GTF2H4, PPP1R14B, ZYX, SRXN1, SLC52A2, GIPC1, RHBDD3, CSNK1D, CLSTN1, VAT1, PHF23, CDK5R1, UBAP1, CCT3, ZFPL1,
KMT5A, SLC61A1, BSCL2, PLEKHO2, RPL27, SLC25A22, KDELR1, TNFRSF1A, ZNF319, STARD3, DYNLL1, ABL1, ARPC4, BORCS8-MEF2B, CANT1, RPL29, EIF5A, CHTF8, PHF13, AP2S1, SLC35C1, BANF1, ABCA17P, PEPD, LRRC8A
